Fev-expressing cells, Pancreas
Mus musculus, singleCellBase

Subtypes: First group; Second group
Papers: Lineage dynamics of murine pancreatic development at single-cell resolution
Tissue: Pancreas

Markers, PMID 30254276 (4):
Runx1, Neurog3, Runx1t1, Pax4

Markers, PMID 30254276 (2):
Chgb, Vim
